Organism: Homo sapiens
Source: ChEA3 tissue library, all tissues
Content: genes co-expressed with the factor in samples of this tissue

Co-expressed genes (300):
BP-2171C21.4, ZNF721, FCER1A, RBM26, AC009948.7, TNFRSF11A, POT1, MIB1, ARL5A, RPS16P8, NUFIP2, RP11-802O23.4, MAP2K6, HNRNPU, ZNF510, QSER1, CYP4F60P, ROCK2, DDX42, UTP20, G3BP1, RANBP2, RAD21, PCM1, EIF3A,
PLEKHF2, AGPAT5, CAMK2D, XPO1, SLC38A1, ZNF281, FLVCR1, CBFB, U2SURP, ZMYM4, NUP155, ZBTB10, MRPL35, AGFG1, KRR1, FSBP, DDX21, PJVK, GPR142, LARP4, SFPQ, SUB1, ZNF180, LRPPRC, MYSM1,
CTAGE3P, IPO7, RRM2B, KTN1, GOLGA2P2Y, LRRC37A14P, MED13, APC, VPS54, SRSF10, AHCTF1, DTL, ETF1, CCNT1, ICE1, SNRPGP14, TASOR, UBR5, RP11-12A20.4, AL356585.1, AL356585.2, RPS7P12, CLTC, ZNF124, SOS1,
XPOT, EIF4B, YES1, SF3B1, ERI2, USP34, ANAPC1, SYNCRIP, VPS13C, RP1-4G17.5, AC011380.8, VPS13A, ITGA6, RO60, NUP58, RALGAPB, SLC25A24, ACER3, MTMR6, MSL2, CSNK1A1, CNOT1, NUP153, TULP3, PANK3,
SMC5, PIK3CA, ZNF621, ENAH, DNA2, NMD3P1, PPP6R3, NBN, SOWAHA, HSPD1, MITD1, ROCK1, PAXBP1, ZBTB41, PWWP2A, SMG1, SET, BACH1, ZNF207, NCAPG2, CTC-471F3.5, TMED7, ACVR2B, TASOR2, AFDN,
HSBP1, TPR, SLC30A1, CACNA2D1, USP7, SERBP1, NUP205, CBX3, DHX36, USO1, HSPA9, HNRNPA2B1, ANKRD17, CTD-2124B8.2, THOC2, ZNF146, NLK, RP11-573G6.2, ATR, RP11-356M20.2, TAOK1, PTPN11, DLG1, PPP4R3A, ZNF304,
KIAA0408, RP11-330C7.3, CEP350, EPRS1, SLC38A2, FRS2, MDN1, SMC4, IGHV3-48, GTF3C4, TNPO1, MAPK1, MIER3, MOB1B, CPSF2, UBE2W, KLHL28, SREK1, IL18, NAA50, RNF169, TRIM37, KIF5B, HAPSTR1, HIVEP1,
CCDC14, PRKDC, RSF1, CASK, ZKSCAN8, TCF20, KIAA1586, SP3, SMARCA5, ZBTB14, USP1, GLS, FAF2, NAP1L1, PRKCI, NAA15, TOPBP1, RBBP6, CERT1, MAGEE1, ZNF507, HEATR1, SPRED1, WAPL, SPDYA,
USP24, UBP1, RPL21P41, MKLN1, PSME4, EIF2AK3, EPB41L4B, FOXN2, ZBTB37, CBX5, OR11N1P, SHISA3, AC011043.1, ARL5B, PRRC1, NMD3, IGLV3-19, HUWE1, MED13L, CHD4, TFAM, PTP4A2, MEIKIN, SPTY2D1, BRCA2,
DHX9, ABCA5, HMGN1P18, RP11-349G13.1, RBM33, EEIG2, KPNA4, ATAD2, PDS5A, WDR43, SLK, OGA, NSD1, FOXG1, SETD7, IFIH1, ADGRA3, IPO5, CREBZF, UBE4A, RBM27, PTAR1, EIF1AX, BIRC6, SNRNP48,
FXR1, ERBIN, PPP1R15B, WDR36, G3BP2, FBXW2, TOP2B, DCP2, GPC6, HELZ, SIN3A, DDX17, TM9SF3, NUP50, CD2AP, CANX, ZNF217, RPRD1B, KPNB1, PRDM2, ZMYM2, CXXC1P1, RPL23AP11, IARS1, IREB2,
CDC73, CD46, RIF1, SPAST, RPS20P33, HOMER1, ZFX, OSBP, GUF1, DHX15, BPNT2, ZNF286A, MAPK6, PTGES3P2, TRIM33, SLC16A1, FBXO45, TP53INP1, NF1, UBA2, HNRNPA3, DIDO1, ARHGAP42, STK26, CSDE1

Transcription factor: RBAK (RB associated KRAB zinc finger)
